# luteolysis (GO:0001554)

Organism: Rattus norvegicus
Source: miEAA, GO Annotations indirect mature

microRNAs (4):
rno-miR-378a-3p, rno-miR-34a-3p, rno-miR-378a-5p, rno-miR-34a-5p
